Organism: Homo sapiens
Source: ChEA3 tissue library, urinary
Content: genes co-expressed with the factor in samples of this tissue

Co-expressed genes (300):
PARP14, DTX3L, RNF213, DDX60L, TRANK1, APOL6, EIF2AK2, XAF1, PARP9, DDX60, ZNFX1, OAS2, SAMD9L, SPG11, ZDHHC4P1, TEP1, GSDMB, ZFYVE26, VPS13C, GOLGA3, IKBKB, TRIM38, ZNF160, HELZ2, NLRC5,
SP100, FAM111A, VPS8, WASH5P, FNDC3B, GSAP, PARP12, SMG1, JMJD7-PLA2G4B, UBA7, SZT2, NCOA3, GBP1, AP000769.1, ZNF83, RIGI, UBR2, ADPGK, IFI44L, UBE3B, VPS13B, RP11-351O1.4, PIGG, TRIM66, NPIPB4,
ADGB, SMG1P1, SMG1P3, SIDT1, TIGD1, TP53INP1, PARP4, TTLL3, ZNF558, CFLAR, VMP1, ZNF700, PSMD10P1, ZNF440, DNHD1, NF1, OAS3, ANKMY1, FNTA, TRAPPC12, MX2, CIITA, MAVS, RP11-468E2.4, ZNF808,
SLFN5, AVL9, H6PD, POLR2J2, RICTOR, RNF207, SPATA31G1, RP11-848G14.5, RP5-979D14.1, ZNF266, RP1-315G1.1, PLXDC1, SETX, ADAR, RALGAPB, ARFGEF2, NPIPB5, RP5-1049G16.4, TRIM56, AP004289.1, RP11-124L9.1, GNPTAB, WDR74, RPS20P31, USP34,
SLX4IP, CASP10, STAT1, KMT2C, ZNF611, MON2, SCAF11, REL, RP4-620E11.4, NAIP, ZNF562, MICALL2, SPDYE10, CHD6, B4GALNT2, VPS13D, ZZEF1, RP11-188C12.2, NOD1, AAK1, TMEM63A, OSBPL2, PML, RP11-420A21.1, MROH1,
DOCK5, FGD2, RP11-124L9.2, CTD-2024I7.1, AC002543.2, POU5F1P5, EHBP1L1, AHSA2P, LNPEP, LMBR1L, ZNF439, SGPL1, HLA-DQA1, RAB11FIP1P1, NOTCH2NLA, NRBF2P5, ZNF655, OMG, AL590762.10, EXOC4, TET2, UBAP1L, RP11-220I1.4, LPP, NDUFA3P2,
SPDYE16, TAPBP, TMEM87B, IFNK, MCTP2, RP11-74D7.1, EPG5, SMG1P4, CD80, IRF9, NAGK, ZNF528, AHR, UVSSA, OGA, FAM156A, ALPK1, OGT, ZNF587B, ZNF442, GS1-124K5.2, ARHGEF11, ERAP1, ZBP1, ELK4,
BTN3A3, ZNF248, RP11-1023L17.2, COX5BP3, AP1G2, MR1, RP11-705C15.2, RP11-379F4.1, CYBC1, RP11-56B16.1, DENND2B, HERC2P9, CMPK2, ZNF846, ZNF75BP, ERVW-1, PLEKHM1P1, PABPC1L, TRAJ13, AC004893.10, SPIDR, ZNF814, FRYL, RWDD4P1, MLH3,
RP11-798G7.4, SYTL2, CTD-2062A1.2, RP11-995C19.2, STAT6, IFI44, RTEL1P1, ATG14, AGO4, MARCKSL1P1, ARID1B, THADA, XRRA1, RP11-274B21.1, RSRP1, RP11-8L18.3, ZKSCAN1, GBP2, RP11-399K21.5, SH3GL1P1, ZNF559, ZNF320, ZNF552, DNAAF9, CXCL10,
ACTR3C, SAMHD1, CDRT4, ETV6, CEP192, AC009060.1, ANKRD10, CICP14, CAPRIN2, RETREG3, WDR27, GOLGA2P5, ZNF354B, TAP1, PFN1P2, TRIM22, RP11-17E4.1, ADAMDEC1, SCGB2B3P, RP11-974F13.5, USP15, ZNF587, PSD4, ZNF638, MED6P1,
FER1L4, SPDYE8, DMXL2, RREB1, NADSYN1, RP11-423E7.1, KLC1, RP11-177N22.2, RP11-239C9.1, BLTP1, EPSTI1, LRP1, RP1-168P16.3, RP11-488L18.4, TRIM4, ZNF736, SH3BP2, RABGAP1L, BIRC6, NPEPPS, PHF11, APOL4, PIK3C2B, RP11-473O4.1, IGLV3-19,
SMCHD1, ZNF561, RSAD2, AHNAK, POU5F2, ZNF623, PTPRM, ITPRIPL2, CCL18, SYNRG, RP11-11M20.2, IFI16, ZNF586, LIMD1, RP11-507K12.1, MRTFB, SNX33, TBC1D2B, CHD2, CTNND1, IGHV3-15, KRR1P1, ZNF460, DNAH1, GS1-165B14.2

Transcription factor: STAT2 (signal transducer and activator of transcription 2)
